# young

Organism: Homo sapiens
Source: Harmonizome dataset GeneRIF Biological Term Annotations
Set type: biological term
Association: gene-biological term associations from literature-supported statements describing functions of genes
Measurement: association by literature curation

Genes (458):
MMAA, CPB2, KMT2A, TOR1A, HNF1B, IGF1, NSD1, PPARGC1B, ORMDL3, TNFSF11, DTNBP1, ADRB2, UCP2, LCN2, PTH, CACNA1A, RACK1, PLP1, LMNA, NF2, TP53, APOA5, CAV1, HMOX1, PROCR,
NEUROD1, IGFBP2, GPT, LEPR, GLUL, FGB, MYOD1, IL2, TNNT2, ITGB3, IL3, GATA1, GPIHBP1, KCNQ1, BRAF, HMGA2, FASLG, MYH9, FGFR2, BRCA1, NFE2L2, ALDH2, CYP11A1, IGF1R, IL6ST,
SPARC, RDH5, F13A1, PGR, AHSG, MTHFR, FOXP3, MMP3, CHRNA3, LPA, GHRL, CEL, RETN, EEF1A1, BGLAP, AMH, SMARCB1, AGT, DDAH1, ID3, CFTR, GAB2, SLC23A2, PPARG, NPPC,
CNR1, SERPINE1, CP, SELE, PYY, FADS2, APOC3, MBL2, NELL1, FH, GCK, BDNF, TBXA2R, APOB, MAPT, FTSJ1, PER2, NUP98, MDM2, CD14, SORL1, MAOA, FGA, SI, CDKN2A,
SELP, MMP2, SLC30A8, LRRK2, CYP19A1, LIPE, FABP1, LEP, CTCFL, PLAT, MTOR, H3-3A, CHI3L1, SLC2A1, NPY2R, NR1D2, COL4A4, MUC2, SRD5A2, TLR9, SLC6A3, GSTP1, KCNN4, SCN1A, GRM5,
CHRNA4, IL5, FTO, TERT, TPH2, GNB3, CD33, VCAM1, FGF23, BRCA2, INS, APP, IL1B, KCNJ11, AKT1, ELOVL5, TLR8, CILP, MIR122, IGF2R, HHEX, FMR1, HLA-DQB1, ARMS2, HIF1A,
THBD, ACTN3, COL1A1, G6PD, ERG, CDH1, EIF2B5, ATXN7, MYBPC3, IL15, CD68, KLK3, IGH, ESR1, ERBB2, CYP21A1P, MUC5AC, PAX4, TPH1, CD36, CD28, STAR, YAP1, SCD, NOS1AP,
APOA1, EGFR, MME, MMP9, ACP5, CRYAB, TFPI, L1CAM, HRAS, GRIN2B, CIBAR2, ADD1, DISC1, AR, DPP4, CFH, TLR6, GATA3, RUNX1, GPX3, MYD88, LORICRIN, EPAS1, ATRX, REG1A,
AIP, PCDH15, EDN1, GRK4, APOE, LRP5, LCT, FLT3, VEGFA, CHRNA5, XRCC1, TFR2, TLR7, NOD2, MSH2, MYF5, NPPB, PROZ, PROP1, CYP1B1, CYBA, ANXA5, SHBG, FOXO1, BUB1,
SCN5A, APOH, GYS1, NBN, NOS2, ADAMTS13, ENPP1, OPRD1, SLC6A4, GIP, HJURP, MIR146A, STX2, TLR2, SDHB, CYP46A1, PTGS1, INSIG2, SELENOS, SERPINA12, KIT, NCSTN, LIPC, SLC19A2, CLU,
GJA4, DRD3, RBP4, PRSS1, BAX, IL4, ACTA2, CST3, BMP2, NR3C1, MSMB, TLR3, REN, PRDM16, MSI1, H2AX, CHRNA2, CHIT1, PTPRC, FADS1, AGTR1, BRAP, DRD2, PTGS2, CD40LG,
MUC6, KLK2, S100B, BEST1, WWC1, AQP5, ANKK1, PTX3, SERPINA3, GCG, HTR1B, UGT2B7, IL7, TGM5, PLK1, ATP1A3, CXCR4, FUS, KCNQ1OT1, ABCA1, PMM2, TCF4, TLR5, BUB3, U2AF1,
CA2, STAT4, GCKR, DAGLA, PCDH7, TGFB1, GLA, PDGFRA, VDR, F3, TNF, LRRK1, MSTN, RPS6KB1, HSPA1A, OXTR, CDKN2B, HNF4A, FAS, IL13, DLK1, MEN1, HTR2A, CXCL8, GSTM1,
ID1, CYP21A2, ABCB1, IDH1, ICAM1, ADCY1, IL1A, TST, C3, GSTT1, IFNG, SLC23A1, ITGA2, DMD, XIAP, BDKRB2, STXBP5, ADRA1A, TAC3, IGFBP3, ADH1B, MKI67, SNCA, FNDC5, HLA-DRB1,
MTRR, MYF6, CCND1, TCF7L2, RS1, JAK2, COX7A1, GHR, HTRA1, BCL2, MEFV, MC4R, BCHE, UCP1, ITGA2B, NCF4, MTR, CNTNAP2, HNF1A, FLG, VWF, SOD1, GUSB, F7, ALOX12,
NRG1, ACE, PLAG1, F5, SOST, PNPLA3, BMI1, CRP, UCP3, CRHR1, PDX1, CYP2C9, TLR4, CHRNB3, KDR, NOS3, ADIPOQ, TFRC, GFAP, TLR1, DKK1, MLH1, CETP, P2RY12, HAMP,
ARL11, MMP7, KCNH2, CDC73, INSR, RET, NPY, KIAA1217, NUCB2, SFTPB, ADRA2A, RPS6, ADRB3, TFE3, VASP, SLC2A4, SKP2, IGF2, DRD4, GH1, POSTN, LEF1, PMS2, NAMPT, HLA-C,
ABCB11, TIMP1, CYP2C19, IRS1, KL, SPP1, TP73, C4A, COMT, TF, MYOG, ESR2, CASP9, CD34, IL10, AGER, F2, GHRH, NAT2, PON1, LPL, SLC11A1, FAAH, CLCN5, MSH6,
IL6, PSEN1, CASR, UGT1A1, MRC1, NTS, OPRM1, MYC
